Organism: Homo sapiens
Source: Harmonizome dataset HMDB Metabolites of Enzymes
Set type: metabolite
Association: protein-metabolite associations by manual literature curation
Measurement: association by literature curation

Genes (34):
- APOA1 (apolipoprotein A1)
- APOA4 (apolipoprotein A4)
- APOA5 (apolipoprotein A5)
- APOB (apolipoprotein B)
- APOC3 (apolipoprotein C3)
- APOE (apolipoprotein E)
- CD36 (CD36 molecule (CD36 blood group))
- CEL (carboxyl ester lipase)
- CES1 (carboxylesterase 1)
- CETP (cholesteryl ester transfer protein)
- CPT1A (carnitine palmitoyltransferase 1A)
- CPT1B (carnitine palmitoyltransferase 1B)
- CPT2 (carnitine palmitoyltransferase 2)
- DGAT1 (diacylglycerol O-acyltransferase 1)
- DGAT2 (diacylglycerol O-acyltransferase 2)
- LIPA (lipase A, lysosomal acid type)
- LIPC (lipase C, hepatic type)
- LIPE (lipase E, hormone sensitive type)
- LIPF (lipase F, gastric type)
- LIPG (lipase G, endothelial type)
- LPL (lipoprotein lipase)
- MGLL (monoglyceride lipase)
- MOGAT1 (monoacylglycerol O-acyltransferase 1)
- MOGAT2 (monoacylglycerol O-acyltransferase 2)
- MOGAT3 (monoacylglycerol O-acyltransferase 3)
- MTTP (microsomal triglyceride transfer protein)
- P4HB (prolyl 4-hydroxylase subunit beta)
- PLB1 (phospholipase B1)
- PNLIP (pancreatic lipase)
- PNLIPRP1 (pancreatic lipase related protein 1)
- PNLIPRP2 (pancreatic lipase related protein 2 (gene/pseudogene))
- PNPLA3 (patatin like domain 3, 1-acylglycerol-3-phosphate O-acyltransferase)
- PNPLA4 (patatin like domain 4, phospholipase and triacylglycerol lipase)
- SLC27A1 (solute carrier family 27 member 1)

Gene list: TG(22:5(4Z,7Z,10Z,13Z,16Z)/22:2(13Z,16Z)/22:5(4Z,7Z,10Z,13Z,16Z))
Link: http://www.hmdb.ca/metabolites/HMDB55069
